warfarin pharmacodynamics pathway
Rattus norvegicus, Rat Genome Database Pathway Ontology annotations

The pathway of warfarin-target interaction and of the biochemical or physiological responses to drug. Warfarin is used as anticoagulant that antagonizes the vitamin K dependent clotting pathway. Genetic variations can cause differences in the response of the organism to the drug.

Identifier: PW:0000731
Parent terms: is a warfarin drug pathway
Evidence codes: ISO sequence orthology

Genes annotated directly (1):
- Vkorc1 (vitamin K epoxide reductase complex, subunit 1): ISO from SMPDB; ISO PMID:26287237

Genes annotated directly: ISO from SMPDB (19):
Col1a1, F10, F11, F12, F13a1, F13b, F2, F3, F5, F7, F8, F9, Fga, Fgb, Fgg, Ggcx, Klkb1, Plat, Plg
